GO term: guanine deglycation
Species: Pseudomonas aeruginosa PAO1
Database: Gene Ontology annotations
Description: The removal of a sugar or dicarbonyl from a glycated guanine.
Identifier: GO:0106044
Parent terms: is a DNA repair
Aspect: biological process
Evidence codes: IBA biological aspect of ancestor

Genes annotated directly (3):
- PA4171 (protease): involved in, IBA
- PA4336 (hypothetical protein): involved in, IBA
- pfpI (protease PfpI): involved in, IBA
